# MKNK2 IDG kinase ARCHS4 coexpression

Organism: Homo sapiens
Source: Enrichr library ARCHS4 IDG Coexp
Set type: genes whose expression correlates most with the named gene across public RNA-seq samples
Resource: http://amp.pharm.mssm.edu/archs4

Genes (299):
ABCA7 ABHD17A ABTB1 ACADVL ADAM8 ADGRE5 AGPAT3 AKAP17A AKNA ALOX5 ANAPC2 ANKRD33B ANXA11 ANXA6 AP5B1 ARAP1 ARHGAP27 ARHGAP30 ARHGAP4 ARHGAP45 ARHGAP9 ARHGDIA ARHGEF1 ARHGEF18 ARHGEF2
ARRB2 ARRDC2 ASB2 ATG2A ATP2A3 ATXN2L ATXN7L3 AXIN1 BAZ2A BCL6 BTBD2 BTLA CARD11 CARM1 CARMIL2 CCDC69 CCDC88B CD22 CD79A CHMP4B CIC CLASRP CLUH CMTR1 CORO1A
CRTC2 CSF2RB CSK CSNK1G2 CTDNEP1 CTDSP1 CTDSP2 CYBC1 CYTH1 DCAF15 DENND1C DENND4B DLST DNM2 DOK3 DUS1L DVL1 DYSF EFHD2 EHBP1L1 ELL EML3 ENGASE ESRRA FAM53B
FAM78A FBRS FCER2 FGD3 FGR FHOD1 FLII FMNL1 FNBP1 FOXO4 FZR1 GAK GGA3 GMIP GNAI2 GNB2 GPR15 GPR55 GPSM3 GRK2 GRK6 GTPBP1 HCLS1 HDAC10 HIC1
HLA-A HLA-B HLA-C HLA-E HTT ICAM3 IL21R ILRUN INO80E INPPL1 INTS1 IQSEC1 IRF4 ISY1-RAB43 JADE2 KDM2A KDM4B KDM5C KDM6B KHNYN KIAA2013 KIF1C KLF16 KMT2B LAPTM5
LCP1 LDB1 LENG8 LRCH4 LRP10 LSP1 LY75 MAP2K2 MAP3K11 MAP3K3 MAPKAPK2 MARK2 MBD2 MBD6 MCL1 MED15 MED25 MEF2D MFN2 MID1IP1 MINK1 MLLT6 MOB3A MOGS MYO18A
MYO1F MYO1G MYO9B NADK NBEAL2 NCF1 NCF1C NDOR1 NELFB NEURL4 NFE2L1 NFKB2 NLRC5 NOD2 NOP53 NOP9 NUP210 OGDH OGFR PACS1 PARP10 PAX5 PBX2 PCBP1 PCNX3
PIK3CD PITPNM1 PKN1 PLEKHM2 PNPLA2 PNPLA6 POLG PPAN-P2RY11 PPP1R12C PPP1R18 PPP1R9B PPP6R1 PPTC7 PRKACA PRKCD PRKD2 PRMT2IP PROB1 PRRC2A PSD4 PTK2B PTP4A3 PTPN6 R3HDM4 RAB35
RAB43 RAPGEF1 RARA RASAL3 RASSF5 RBM38 RELT REPIN1 REXO1 RFTN1 RGS14 RNF166 RNF31 RNF44 RNPEPL1 RPL28 RPS6KA1 RUNX3 RXRA SASH3 SBF1 SBNO2 SCAF1 SEMA4D SEMA7A
SEPTIN9 SF1 SH2B1 SH3BP1 SH3BP5L SIPA1 SMAP2 SNRNP70 SRF SRRM2 STAT5B STAT6 STIM1 STK11 STK40 STXBP2 SUN2 SUPT6H SYMPK SYNGR2 SYVN1 SZRD1 TAOK2 TAP1 TAP2
TCF3 TCIRG1 TFEB TGFB1 THEMIS2 TLE5 TLN1 TMC6 TMC8 TMEM250 TMEM259 TNFRSF13B TNFRSF14 TNFRSF8 TNIP1 TRABD TRAF3 TRAPPC10 TRAPPC14 TRIM25 TSC22D4 TYK2 U2AF2 UBALD2 UBTF
UBXN6 ULK1 UPF1 USF2 USP19 VASP VSIR WAS WDR81 WDTC1 XAB2 XPO6 XXBAC-BPG246D15.9 YBX3 YPEL3 ZBTB32 ZBTB7B ZDHHC18 ZMIZ2 ZNF316 ZNF592 ZNF646 ZNF710 ZNF865
